negative regulation of type B pancreatic cell apoptotic process
Sus scrofa, Gene Ontology annotations

Any process that stops, prevents or reduces the frequency, rate or extent of type B pancreatic cell apoptotic process.

Identifier: GO:2000675
Synonyms: negative regulation of pancreatic B cell apoptosis; negative regulation of pancreatic beta cell apoptosis
Parent terms: is a negative regulation of epithelial cell apoptotic process; is a regulation of type B pancreatic cell apoptotic process
Regulates: negatively regulates type B pancreatic cell apoptotic process
Aspect: biological process
Evidence codes: IEA electronic annotation

Genes annotated directly (2):
- WFS1 (wolframin ER transmembrane glycoprotein): involved in, IEA
- NEUROD1 (neuronal differentiation 1): involved in, IEA
